Organism: Homo sapiens
Source: Harmonizome
Sets of proteins targeted by drugs by manual literature curation

## Epoetin Zeta
Genes: EPOR

## 3-FLUORO-5-MORPHOLIN-4-YL-N-[1-(2-PYRIDIN-4-YLETHYL)-1H-INDOL-6-YL]BENZAMIDE
An aminoalkylpyridine that has formula C26H25FN4O2. (Chemical Entities of Biological Interest Ontology, CHEBI_46552)
Genes: MAPK14

## (2R)-3-{[(4Z)-5,6-DIPHENYL-6,7-DIHYDRO-4H-PYRROLO[2,3-D]PYRIMIDIN-4-YLIDENE]AMINO}PROPANE-1,2-DIOL
A pyrrolopyrimidine that has formula C21H20N4O2. (Chemical Entities of Biological Interest Ontology, CHEBI_41839)
Genes: CHEK1

## 1-(5-Tert-Butyl-2-Methyl-2h-Pyrazol-3-Yl)-3-(4-Chloro-Phenyl)-Urea
Genes: MAPK14

## Double Oxidized Cysteine
Genes: CDC25B, CRYBB1, PARK7, PREP, PTPN1

## PYRIMIDINE-4,6-DICARBOXYLIC ACID BIS-(4-FLUORO-3-METHYL-BENZYLAMIDE)
Genes: MMP13

## (4R)-7-chloro-9-methyl-1-oxo-1,2,4,9-tetrahydrospiro[beta-carboline-3,4'-piperidine]-4-carbonitrile
Genes: PIM1

## (5S)-5-(3-AMINOPROPYL)-3-(2,5-DIFLUOROPHENYL)-N-ETHYL-5-PHENYL-4,5-DIHYDRO-1H-PYRAZOLE-1-CARBOXAMIDE
Genes: KIF11

## (3r)-1-Acetyl-3-Methylpiperidine
A N-acylpiperidine that has formula C8H15NO. (Chemical Entities of Biological Interest Ontology, CHEBI_39688)
Genes: PPIA

## (S)-2-Amino-3-(1,3,5,7-Pentahydro-2,4-Dioxo-Cyclopenta[E]Pyrimidin-1-Yl) Proionic Acid
Genes: GRIA2

## {3-[3-(3,4-Dimethoxy-Phenyl)-1-(1-{1-[2-(3,4,5-Trimethoxy-Phenyl)-Butyryl]-Piperidin-2yl}-Vinyloxy)-Propyl]-Phenoxy}-Acetic Acid
Genes: FKBP1A

## N7-BUTYL-N2-(5-CHLORO-2-METHYLPHENYL)-5-METHYL[1,2,4]TRIAZOLO[1,5-A]PYRIMIDINE-2,7-DIAMINE
Genes: F2

## 4-[3-(3-NITROPHENYL)-1,2,4-OXADIAZOL-5-YL]BUTANOIC ACID
A 1,2,4-oxadiazole that has formula C12H11N3O5. (Chemical Entities of Biological Interest Ontology, CHEBI_41198)
Genes: AKR1B1

## N-[2-(2-iodo-5-methoxy-1H-indol-3-yl)ethyl]acetamide
Genes: NQO2

## (2-{[(4-BROMO-2-FLUOROBENZYL)AMINO]CARBONYL}-5-CHLOROPHENOXY)ACETIC ACID
Genes: AKR1B1

## (2R)-3-{[(BENZYLAMINO)CARBONYL]AMINO}-2-HYDROXYPROPANOIC ACID
Genes: CELA1

## 6-[2-(1H-INDOL-6-YL)ETHYL]PYRIDIN-2-AMINE
Genes: BACE1

## 2-(2-METHYLPHENYL)-1H-INDOLE-5-CARBOXIMIDAMIDE
Genes: PRSS1

## 3-[({(1E)-[2-(trifluoromethyl)phenyl]methylidene}amino)oxy]propanoic acid
Genes: TTR

## 6-[4-(2-fluorophenyl)-1,3-oxazol-5-yl]-N-(1-methylethyl)-1,3-benzothiazol-2-amine
Genes: MAPK14

## 5-chloro-N-[(3R)-1-(2-{[2-fluoro-4-(2-oxopyridin-1(2H)-yl)phenyl]amino}-2-oxoethyl)pyrrolidin-3-yl]thiophene-2-carboxamide
Genes: F10

## 2-(Oxalyl-Amino)-4,7-Dihydro-5h-Thieno[2,3-C]Thiopyran-3-Carboxylic Acid
Genes: PTPN1

## N-({(2S,3S)-3-[(BENZYLAMINO)CARBONYL]OXIRAN-2-YL}CARBONYL)-L-ISOLEUCYL-L-PROLINE
Genes: CTSB

## 2-(methylamino)-N-(4-methyl-1,3-thiazol-2-yl)-5-[(4-methyl-4H-1,2,4-triazol-3-yl)sulfanyl]benzamide
Genes: GCK

## Alpha-ketoisovalerate
Genes: BCAT2, SLC16A1, SLC16A3, SLC16A7

## 5'-O-(N-Ethyl-Sulfamoyl)Adenosine
Genes: HINT1

## 1-(4-Tert-Butylcarbamoyl-Piperazine-1-Carbonyl)-3-(3-Guanidino-Propyl)-4-Oxo-Azetidine-2-Carboxylic Acid
Genes: PRSS1

## 2-(6-CHLORO-3-{[2,2-DIFLUORO-2-(2-PYRIDINYL)ETHYL]AMINO}-2-OXO-1(2H)-PYRAZINYL)-N-[(2-FLUORO-6-PYRIDINYL)METHYL]ACETAMIDE
Genes: F2

## (S)-N-(4-carbamimidoylbenzyl)-1-(2-(cyclohexyloxy)ethanoyl)pyrrolidine-2-carboxamide
Genes: F2, PRSS1

## 2-(2,6-DIFLUOROPHENOXY)-N-(2-FLUOROPHENYL)-9-ISOPROPYL-9H-PURIN-8-AMINE
Genes: MAPK14


Collection: DrugBank Drug Targets
